GO term: GTP cyclohydrolase I activity
Species: Rattus norvegicus
Database: Gene Ontology annotations
Description: Catalysis of the reaction: GTP + H2O = 7,8-dihydroneopterin 3'-triphosphate + formate + H+.
Identifier: GO:0003934
Parent terms: is a GTP cyclohydrolase activity
Aspect: molecular function
Evidence codes: IBA biological aspect of ancestor; IDA direct assay; ISO sequence orthology

Genes annotated directly (1):
- Gch1 (GTP cyclohydrolase 1): enables, IDA PMID:15292175; IDA PMID:2557335; IDA PMID:8486153; IDA PMID:8702680; 3 more

Shown not to apply (1):
- Gch1 : enables, ISO
